Organism: Xenopus tropicalis
Source: Gene Ontology annotations
Aspect: biological process
Evidence codes: IBA biological aspect of ancestor; ISS sequence or structural similarity

Genes annotated directly (4):
- rab3gap1 (RAB3 GTPase activating protein catalytic subunit 1): involved in, IBA
- snx30 (sorting nexin family member 30): acts upstream of or within, ISS
- atg2a (autophagy related 2A): acts upstream of or within, ISS
- snx4 (sorting nexin 4): involved in, IBA

GO term: positive regulation of autophagosome assembly
Any process that activates or increases the frequency, rate or extent of autophagic vacuole assembly.
Identifier: GO:2000786
Synonyms: positive regulation of autophagic vacuole assembly; positive regulation of autophagosome biosynthesis; positive regulation of autophagosome formation
Parent terms: is a positive regulation of macroautophagy; is a positive regulation of vacuole organization; is a positive regulation of organelle assembly; is a regulation of autophagosome assembly
Regulates: positively regulates autophagosome assembly
